# negative regulation of cardiac muscle cell apoptotic process (GO:0010667)

Organism: Rattus norvegicus
Source: miEAA, GO Annotations indirect mature

microRNAs (11):
- rno-miR-145-5p
- rno-miR-1-3p
- rno-miR-9a-5p
- rno-miR-16-5p
- rno-miR-140-5p
- rno-miR-138-5p
- rno-miR-200a-3p
- rno-miR-15b-5p
- rno-miR-93-5p
- rno-miR-17-5p
- rno-miR-34a-5p
